altered folate mediated one-carbon metabolic pathway
Rattus norvegicus, Rat Genome Database Pathway Ontology annotations

Identifier: PW:0001209
Parent terms: is a folate mediated one-carbon metabolic pathway; is a altered folate metabolic pathway
Evidence codes: ISO sequence orthology

Genes annotated directly (3):
- Mtr (5-methyltetrahydrofolate-homocysteine methyltransferase): ISO PMID:22353665
- Mthfd1 (methylenetetrahydrofolate dehydrogenase, cyclohydrolase and formyltetrahydrofolate synthetase 1): ISO PMID:22353665
- Mthfr (methylenetetrahydrofolate reductase): ISO PMID:22353665
